# TWIST1

Organism: Homo sapiens
Source: Harmonizome dataset JASPAR Predicted Human Transcription Factor Targets 2025
Set type: transcription factor
Association: target gene-transcription factor associations predicted using known transcription factor binding site motifs
Measurement: association by computational motif search

twist family bHLH transcription factor 1. Basic helix-loop-helix (bHLH) transcription factors have been implicated in cell lineage determination and differentiation. The protein encoded by this gene is a bHLH transcription factor and shares similarity with another bHLH transcription factor, Dermo1. The strongest expression of this mRNA is in placental tissue; in adults, mesodermally derived tissues express this mRNA preferentially. Mutations in this gene have been found in patients with Saethre-Chotzen syndrome. [provided by RefSeq, Jul 2008] (NCBI Entrez Gene Database, 7291)

Genes (2500):
GRK1 CSF2RA PRR20E H3C7 PTBP1 PPAN-P2RY11 H4C15 FAM25G TESMIN SUN1 CDRT15L2 GABRR1 SSR4 SLC48A1 GNPDA1 ANO9 FUT7 POLR1D GALP CRELD2 CROCC2 ZNF260 TACR2 PGAM4 NLRP2B
MAPRE2 DUT-AS1 H2AB2 LY75-CD302 AP1M2 TOR4A FDX2 PLA2G2F TTR MINDY4 ARL17B ALG12 ALDH3B1 SLC39A13-AS1 IL1RN HSCB SSU72L2 CYB5A PCDHA6 BTBD17 PRAMEF26 POTEB3 SPATA17 DKK2 DHX34
GGT5 RNASE7 IL17C RGS14 TBC1D3G ZP4 GPHRA TBC1D3K TBC1D3E ENDOU KRTAP13-3 COLEC12 PGAM2 ESYT3 KRTAP10-11 SELENOP TMEM51 OR10H2 MUSK DOK7 PGAP1 RNF186 S100A2 USP48 LILRA6
LACTBL1 MIA3 NBPF10 GRK7 TNFRSF18 KLK1 GNG14 ARTN SCGB1C2 CTRL PLA2G2E CAPN8 IFFO2 DTD1 ATF7IP2 ZBTB3 FECH ZNF197 NKPD1 RALGPS1 PRAMEF6 ELL PXDN MYBPC2 KRTAP9-4
SSU72L4 DCANP1 CLPB TCEAL6 FBXL15 CIB3 ERLN ATP6V1B1 KRT33A TRIM15 PRSS36 OPN1MW3 ASMT CYP4F3 THEM5 MOGAT3 PDE4C SLAMF9 SLC52A3 AGA-DT ZC3HAV1 IRF9 SLC6A4 SBF1 GNGT1
TAC4 MLF2 DGAT2 MBL2 ZBTB47 SNX19 FBF1 CCDC197 KRTAP9-3 CTNNBL1 IL5RA PKN2 PVALEF FAM110A MAB21L4 MMACHC LRIG3 FTCD RASD2 MAL2 FAM89B SSU72L1 IL17F CFAP73 DIRAS3
ANKRD33B CIB4 SPDYE2B SPDYE1 SPDYE2 BATF LOC107985101 SPEGNB SSH1 VPS51 CATSPERH MEFV CD164L2 OR4F17 GDF2 EPX NOL12 KCNMB3 SULT1B1 VDAC2 SLC6A13 TRIM10 TSKU HDHD5 GRM7
KRTAP16-1 ST20-MTHFS KLHL38 NCOA3 CSNK2A2 TPM3 NAALADL1 MICALL1 HEATR9 PROC SGPP1 CCDC33 H3C13 H2AC11 FSTL3 INS-IGF2 INS TRIM75 HTR3E PADI6 ZNF215 PPARD ACSL6 DBH HAGHL
UXT MAFK SH3TC1 CEP170B USP32 CHGA ALG1L2 FAM3D SULT2B1 ZBED1 DHRSX KCNE3 ZSWIM9 FANCF GEMIN4 ERVW-1 STAT5A NAT8 PNPLA5 DEXI NTN5 ZNF831 OR52L1 OR51A4 EIF3C
CCL11 CA6 OR3A3 KRT36 CDADC1 PCDHB10 ADAMTS12 ASB10 PDPK1 MCEMP1 LIPC RAB39B ERBB3 SLC7A13 LY6E UNC5B CYP2A13 RFC5 MMP1 GLI4 CXCR1 CRIPTO3 CDHR4 DEFA6 SYT8
KRTAP9-1 TREM2 CELA1 NPHS1 ADORA3 MCIDAS RAB1B OR13J1 LRRC55 KCNK4 SUN3 PVALB SP8 ST6GALNAC6 STK4 SLC23A3 IL17RC NMT1 TIAM2 AADACL3 EFNA3 SH2D1B IL22RA2 OLFML2A BTBD16
LETM2 FOXN1 RARRES1 DMD MSR1 PRAMEF11 PRAMEF4 OTULIN-DT PRXL2A POLR1A VCX PTPRU MPG IL2RG LCE1C MAGED4 CLDN8 MAGEA2B THSD7A SLC6A16 OR5AP2 MAGEC1 NOP53 VCX3B FGG
SYS1 TINAGL1 RGPD5 ZNF648 PXYLP1 SLC1A6 BRIP1 NUGGC MVP KRTAP13-4 WDR73 PRSS8 THRSP SACK1A CCNA1 MEAK7 DPEP2 MYO7B SLC51B VSIR CLPS FAM228A ITIH2 DLGAP3 WASH8P
MAK16 GSDMB FAIM2 NEURL2 RIPPLY1 OR5B2 HCAR3 PDHX EXOSC4 TRIM27 LILRA4 MRPL40 PTP4A3 KRTAP2-3 DNAJC25 DNAJC25-GNG10 SPACA3 GPBP1 SNX20 TGFBR2 BMP15 PWP1 QTGAL GET1 TSR1
NXT1 EDARADD IQGAP2 BGN POU5F2 MYH3 AGO1 SLC5A8 OR2B2 MOGAT1 LTA AKR1C1 DIDO1 RNASE3 CYP8B1 HDAC11 DDB1 SPAM1 REXO2 NDUFB4 RIOX2 PXDNL SCAPER NUDT19 TRAPPC2L
FATE1 IKBKE EMC10 GUF1 RBM12B IFNA13 PPP3CC MRPL14 KCTD10 UBE3B SEC14L3 TMEM270 GAL3ST3 LIMD1 AREG PPFIA4 SHCBP1 PROSER1 NHLRC3 RTP1 ANXA8L1 COASY VPREB3 MS4A7 MS4A14
CCDC163 FGF21 CHRNB3 SFTPA1 TOMT TRIM7 TCAIM ZSCAN10 RIMBP3B CYBA AK8 SLC5A7 NUP62CL FLNA TSPAN32 ZNF683 SLC7A11 RGL4 FSD1L CDH17 GPR20 EPHB6 DPM3 SLC5A5 KRTAP20-4
IL2RB SCNN1D SMIM24 GOLT1A KLC3 TNIP1 ENTHD1 SPRR1B GAS2 VTA1 SPATA31E1 ANGPTL2 UBQLNL GPR52 GUCA1B POTEJ CDH5 PACS1 KRTAP11-1 KRT32 PARL CPNE6 H2AB1 HEATR6 NBPF15
IPO5 SLURP2 LRRC74A MCM7 SKA2 LAMA4 HID1 S100A8 SLCO1B1 TMEM117 HS3ST5 ARHGEF19 ELAC1 PERM1 SCN4A MOCOS CD101 GPR152 CABP4 GUCA1ANB-GUCA1A NAMPT NTNG2 OR56A5 SMIM44 SSC4D
LHFPL5 CHST5 C1QTNF1 GKN1 SFRP5 MARCO CREB3L2 RORA MFAP5 ZNF772 ATOH8 HOXD12 CASP6 PGA3 ARHGAP45 UBE2Q1 ZG16 TTC22 TUBB UNC13D QTRT2 FOXJ2 SLIT3 DMAP1 ST8SIA1
CYP2B6 APOA5 TMEM81 ITM2C SPINK14 IQCN CBR3 VNN1 LGALS9 IRF7 SH3BP1 LILRB5 OR8U3 DLX4 INPP5J PRCC DPH1 CHRNA5 NFKB1 SEBOX MCF2L LRRN4CL BHLHE22 TSGA10IP ZC3H7B
SHD MYMK COL20A1 MPV17L CAV3 SLC38A1 LDHD CYB5R5 AMELX SPRYD7 SLC22A12 NOTCH2NLB DNAAF6 YWHAQ LRRC37A3 CLDN19 STPG1 ELOF1 KRT34 SLC6A2 VSIG10L GDNF LRIG1 RBM48 RPN1
CEP104 CADM3 SRL NODAL PEX39 RGS6 ATP1A2 OBSCN ZNF155 SEPTIN3 ASDURF ANGEL1 ZNF420 GNL1 PRPF38B XAB2 CTSK SERINC2 SSX4 PDZD11 ZNF385A AEBP2 BPIFB1 PLPPR2 ANKRD40CL
KRTAP13-1 SUCNR1 VIT OR51E1 DEFB106A TSR2 RNF113B RBM47 AQP6 HNRNPH2 RIMOC1 H2AC19 ZNF559 TTLL3 CYP4F12 OR52E2 KRTAP4-3 CELF3 KRTAP9-2 SOAT2 GOLIM4 REP15 SCOC SPRR1A SIRPA
SLC9A7 CHEK2 DENND4B PSMC1 PRAM1 UGT3A2 PMPCB FIS1 TUBG1 TMEM225 INPP1 SLC25A53 CST9L LHX2 ZNF133 LLGL1 SCAND3 OASL MUSTN1 GPR151 UBE2D2 SLC14A1 DUSP21 SELENOV EBLN2
NTF4 RHOD WDR38 HSPA13 ZNF317 KRT18 MAGEA1 MINAR2 PF4V1 BARHL2 ATAD3B LITAF ZBED2 IL9R GIMAP4 IL31 SUV39H1 CERS4 PIGQ NHLRC4 SERTM1 CDH13 TOMM40 XIRP1 TRIM49D2
CD8B TNFRSF17 ADAM32 NCR3 NOX5 ST18 KRTAP10-7 CYP1A1 GNG8 FPR3 ZFP92 KCNG4 GARIN1B FOLR2 MFSD1 BLNK KCNK18 LPXN TRIM25 RGPD1 MAS1L GGACT DEFB119 WIPI1 ARL4C
OPLAH CEP164 POLG2 LAYN WDR18 ALPG NTRK1 MPZ GMIP TEX44 STON1-GTF2A1L SLC22A2 BANF2 SYF2 MS4A3 RHOBTB2 PPP1R18 IL12B SERPINB7 ARRDC4 OR2H2 TFDP2 PNKD LYRM2 SDR9C7
ZNF236 ARHGAP42 CYP3A43 TAAR2 POLR2J3 PHETA1 DOK3 MYBL1 DNMT3L DCLRE1B MZB1 ICAM5 ZNF395 MCPH1 FGFBP3 ZDHHC24 TNNT1 NDUFA1 RNF113A POTEG PEDS1 NLGN4X NPPA C1QTNF5 SLC38A4
LRRC73 PYROXD2 KPRP OR10G2 RAB7A PRMT2 ASPN CBFA2T3 SCPEP1 ELANE MRM1 POGLUT2 MBNL2 DDC OSR2 TUBB4A CREB3L1 MTX1 CXXC1 NOP9 CEP76 EPN3 CCER1 POTEC CPNE1
CALN1 SERPING1 IFT56 GNB1 KRTAP26-1 SCGB1D1 LIMS2 AQP7 HNRNPA1L3 C1QTNF9B S100A5 GIMAP2 TRERF1 ALG2 CPE OSBPL6 OR11H6 FOXR2 SLC6A1 OR11L1 CNTN1 SUPT20HL1 FAM167A PLEK PPP2R2B
NTSR1 KRTAP23-1 PLEKHG2 OR7G3 SPATA31F3 TRIM6-TRIM34 PDLIM2 ENPP6 MYG1 SERINC4 EMC7 PGBD4 ZSCAN16 CGB7 BTC FRMPD2 AGBL5 SFTPD IRF6 LGALS7B SPPL2C CASQ2 CIMIP4 PIGU ARHGAP24
GLRB FOXN3 GJD3 SPDYE8 MCUB SRRM4 LRRN1 FFAR4 LAP3 CD3E TPRG1 ARHGEF6 ARAF PLCD4 LOXL4 NDRG1 PPM1K FREM2 FKBP14 SNX10 TMEM247 MRGPRE COX7C GTSF1L OR2AE1
ARPC2 RSL24D1 CYSRT1 RUNDC3A SMYD1 DYNC2H1 NANOGP8 TSPOAP1 SFMBT1 C4B C4A PTPN6 IST1 OR2A42 BIRC7 NAT14 PES1 OGFR DUSP12 CLEC7A UMODL1 CFAP107 MZF1 NRM ACSS3
CDIPT DNAJB8 OR5AC2 GALNS RAB3GAP2 RAPGEFL1 FAM20C SLC9A8 MRPL44 GAL3ST1 SH2D4B CACNG5 CDCA4 LTBP3 ACCSL FCGR2C RRAD FTHL17 ANKHD1-EIF4EBP3 KRT35 SAA2 MYEOV OGG1 SPTBN5 CLPSL1
ILDR1 CD80 SAMD8 CCDC43 GPX3 PAQR5 MLXIPL TRIM32 DDX18 SELENOT CENPS-CORT MYBPH PPP1CA TMEM213 PIAS4 WDR13 CCDC190 CYP11B1 GPR17 METAP1 TRIP10 OLIG3 COX7A1 BNIP3L CHMP4B
OR5M3 MIPEP SLC43A2 NLRP6 LRRN3 NUBPL P2RY4 PCNX4 IL38 TSPYL6 MRPL54 TUBA4A RGS21 MYOT FAM219B CFH TAGLN PRLH MCM5 TMED5 SDF4 KYAT1 TREX1 NOS1AP AGMO
ACTC1 LRRC14B AKAP6 PSORS1C2 IL36G OR13C2 EIF3I SYCP2 FAM217B LEFTY2 CCDC142 HRNR SAMD13 KCNK5 ATP6V1C2 OR51G1 MAGEA8 SULT1C4 KIF20B RAB33B FURIN MRGPRF CTAGE8 ZKSCAN2 PPY
ADGRG2 ARHGAP25 AIFM3 NIPAL1 ECT2L TIA1 BIRC5 VMA21 FANCD2OS METTL14 RTCB CREB3L4 NAA50 ATP6V1A DUSP22 CLDN9 PKMYT1 BZW1 PLA2G15 SLC10A1 OR13C9 ACACB SUV39H2 LOC102724652 TACR1
BDH1 SPHK1 SLC9A5 SLC25A47 PARP9 CLEC2L RFT1 TENM1 SFTPA2 ARSK SKIC3 NT5C1B-RDH14 TTLL10 TANK SDCBP2 OR1L6 PHYHIP MINDY4B LTF GJB7 CFAP157 COPZ2 DOCK4 RPL13A TMEM140
MC4R SLC7A4 KLHDC3 ZNF74 KHDC1L CASP14 FOCAD MAPK14 WSCD1 SAXO1 RRAGA RAP1GAP UBE2Z NDN FOXP3 MYO16 TBPL2 LDB2 TTC39A NIPAL3 RAC2 MPP4 GNRH2 ACTL7A ZNF606-AS1
HCAR2 ERC2 FAM184A TCP11L1 MLH3 BANP TEX36 PSME4 NMNAT2 TAS2R5 UGT1A5 TPRG1L BCL2L2 BMP8A LRRC52 PPP1R3G SPINK1 DHX58 SLC35G3 KIF12 CYP24A1 GK FAM240A TMEM167A LCN10
PPIAL4E ALDOC LRRC41 SEMA6C P4HA1 LY6G5C EPAS1 LTB APBA2 KCNIP4 GALNT8 NFIA USP6 CCL17 BBIP1 MUC5B ZBP1 AP3S2 CNOT4 UBE2NL KRT74 HBD TAF11L14 NFAM1 PSEN1
G6PC2 SEMA3D SPTY2D1 DEUP1 HTRA1 GPR37L1 UBQLN3 GOSR2 BTNL8 IL1R1 GIMAP6 IFI30 LCE7A VEGFD CALCOCO1 CIMIP1 SMIM42 RASSF8 NIBAN3 ISLR RAB9B ACTN3 SLC25A52 KRTAP4-9 DHRS7B
FBN2 ATP2A1 ZBTB8B ZNF660 ANO4 TMEM235 NPBWR2 IGF1 SLC9A9 PLA1A RCCD1 STYK1 TSPYL1 STPG2 TSTD1 SEC13 DNAJC1 NAIP VWA3A TMEM202 GSTM2 NPS MT1A CCL28 STX4
ANAPC13 PRAMEF18 DYNC1H1 INSC PINLYP SLC4A3 PTPN3 IL17RB PALM2AKAP2 NBPF20 OLFM1 ADAMTS13 PCSK7 KLHL36 B3GNT9 PPP2R5B TMPRSS4 MBD1 DNAAF3 DDI2 PIKFYVE GPR63 HMGXB3 CCDC166 PECAM1
DPEP1 ANGPTL6 CFAP77 PPP1R10 CCDC152 MTM1 PRKCSH CATSPERT PRRC2B PPP1R8 UROD BMP7 RSU1 GJD2 INSL5 PTK6 SNRPB2 KIR3DL3 CAMKK1 LOC107987479 WDR97 ANGPT4 EPG5 ULBP1 C1GALT1C1L
RNF151 ZNF724 ATG2A GPR108 KRTAP29-1 PXMP4 DEFB125 SMR3A NEURL1 SMAD4 SARM1 DBNDD2 NOTCH2 BANK1 RNF17 MVB12A BST2 ZNF658 AOX1 MCF2 OR5M8 DEFB4A ENG SLC25A23 SYNPO2L
GJB4 OVOL3 ADPRM ZNF584 KRTAP3-2 HOOK2 LARGE2 CIMIP2C TMED10 HAMP IFI27 MICU3 BHLHA9 DYNLL2 RPP14 HTD2 SH2D3C OSBPL7 CPZ MRPL30 KICS2 RNF138 RPL3L WDR24 ZNF439
UBL4B ASB14 ZWINT CSP2 ATXN7 MMP26 RRAGB PTPN5 RTL6 KLF10 MAP3K13 APOC1 KCTD2 PARP10 SERAC1 TSPAN16 LKAAEAR1 NR5A1 PDLIM4 CLEC3A SMAD7 CYGB MRPL13 TMEM52B LCN2
FNDC9 STK39 TEX19 ADAM7 LIME1 LONRF3 ASB16 NRDE2 EIF5AL1 APELA OR51T1 AKR1D1 GPNMB MAGEB6B CUZD1 KCTD11 SNAPC5 REPS1 KRTAP17-1 TMEM176B HECA RBPJ OPN3 TRPV5 PRSS56
KIAA2013 SP140 ACADS APOB DCDC2B TBL1XR1 DOC2A OCSTAMP GLT1D1 SLC19A1 APLP2 CYP2W1 AGPAT5 RERE SPEF1 NPY4R2 PTRH2 GUCA2B BATF3 ZNF366 LMTK2 LEFTY1 SKOR1 OLIG2 OR2C1
DLL3 ENTPD1 CMC4 CPAMD8 SYNPO NACA2 POTEH NEURL1B HSD17B8 CCDC78 FAM76A BMX TEAD4 MEOX1 TLR9 TMEM134 DOK1 TRIM4 TMEM236 NRAS GADD45GIP1 ROBO3 ZMYND8 TMEM109 ADAMTSL2
SMOC1 SLC7A10 BOLA2B HLA-DRB3 EFCAB7 FASN PNOC GALK1 ZGLP1 GRIK1 ADAM22 PDGFRB CPA4 OR2V1 ARSI POTEA OGDHL RNF11 OR13C4 AMT CIMIP7 TELO2 TNFAIP2 TRIM51 ZNF681
CCDC188 CDC14A MGAM2 DEAF1 VILL ERV3-1 APOBEC3G BAG1 ZNF761 PLD4 KCNAB2 LONRF1 S100A7A SGMS2 ARHGEF16 GUK1 C3 CNRIP1 SERP1 SPDYC GMFB COX6C GCM2 UCMA ADO
RRP1B SEMA4A CAPN10 LGALS14 SLC25A2 MFSD6L CYB5R3 TUBAL3 RASGEF1A KCNF1 EVPL CAPN2 OR6J1 PLEKHG5 SNTB1 PRAMEF19 POTEF IGF2 RABGAP1 TMEM210 SYNE4 SPNS1 DUSP6 GNLY YARS2
CDKL5 FSCN2 H2BC4 TNFRSF6B CYP2J2 ADAMTS18 APOL5 HBG1 ZNF273 TMBIM1 TPSB2 BPY2B BPY2 CCDC185 LMBRD2 BUB1B-PAK6 ADGRG5 PDCL2 PRDX2 AUH AQP12A SLC25A34 CD99 USF1 RAMP2
ASPSCR1 RCN3 ZBTB44 CNTNAP2 DGCR2 ACTL10 UBE3C SACK1F SLC25A24 TNRC6A CORO7-PAM16 TMEM139 PILRA TTC17 PLEKHM2 DNAAF5 PSME2 VPS37C ST3GAL5 CARD16 ZNF701 FUT2 ACTR8 MEP1B TGFB3
ABCC8 SLC17A3 PDZK1IP1 OLIG1 CLIC2 GLCE OR51A2 OCM2 RBMXL3 DKK4 LRRC72 GSTA3 PLA2G12B RASAL1 PIK3R6 PPIF LILRA1 CCDC73 ZNF274 GSTZ1 PRSS2 C2CD4A RHOH FMOD PHLDB2
MYH16 NDUFB9 TATDN1 PGM2L1 OR2AP1 DEPTOR VWA7 PLBD2 GPA33 GJA10 TMEM184B RNF133 GAK DDTL LZTFL1 COL5A1 CELA2A USP18 PKM AMY1B CCM2 GIGYF2 P2RY13 TMEM86B PDE1A
SPX CNGB3 OAS3 NOMO3 NOMO1 UBQLN4 SHROOM1 SLC8B1 ETDC PODXL2 TXNDC15 GREP1 FCRLB SCIMP ANG HERPUD1 LMBR1 CAPN6 PAPPA ABCB6 MYOCD FUT5 PDHA1 RAB6C KRT10
RNF14 IQCF2 AP2M1 SLC25A30 PCDHA10 DYNC1I1 CD48 ATP4B UQCC4 BCR ITGB3 GPAM TRA2A FLT3LG SLC22A1 SLC35E1 HSFX3 PALMD PHETA2 OR8K5 VEGFA LIN28A APOBR OR52B4 DAB2IP
HSPB3 PNO1 ATP1B2 TUBB8B ZNF385C CETP SULT1A3 SLC37A3 LCE3B ZNF138 BLOC1S3 IL12RB1 VPS8 MAMLD1 EGFL8 CKMT2 MTAP DUSP28 GPR31 DAPL1 HOXC12 NEDD9 KCTD3 GTF2E1 NNT
COX8A LRTM2 CH25H LARP7 MTRF1 GPIHBP1 GALNT18 TSC1 RTL8A LUZP2 NFE2 CYP2S1 CDR2L GRID2 USP19 HLA-DOB ALOXE3 NPIPA8 TAAR6 CSRNP1 ZCCHC9 OR51M1 DEFB124 ZNF689 RBCK1
CA14 CTR9 LIAT1 FICD UQCRC2 IL9 TBC1D3I OR4M2B HSFX2 TBX20 KIF4A ERMN HTR2C RUBCN PPT1 CAPZA1 MBOAT7 LDLRAD1 PRMT6 HCST DNAJA4 ADCY6 TCF7 RSAD1 VCF1
TBC1D20 DNAH2 FAM90A1 PHLDB1 PYCARD OR1B1 TFAP4 NDUFA9 AKAP3 SEMA3A RSPRY1 PSME3IP1 CMTM5 TTF1 KCNE1 SCARA5 CEACAM18 MANF VWA5A SSX1 TMEM92 PTP4A2 POTEI POTEB PRR19
KASH5 PCYT2 RSKR P2RY10 SIPA1 MOB3B TADA2B CT45A8 ARL6IP4 WNT5A KRABD2 FPR1 AKAIN1 DNAJC6 DENND3 YTHDF2 RFPL1 EGFL6 TRIL MYLK2 SACK1H EBPL FIBCD1 COX7A2 KRTAP12-3
LIN9 ZFP82 HAPLN4 NRIP2 SLC12A8 ZNF653 TCF21 FXYD1 RSPO1 IL10 EDDM3B CHMP2A KRTAP5-11 XAF1 APOF FRRS1L DCLK2 PCOLCE EID1 U2AF2 TNFRSF1A PRCP GBP2 LIMA1 CLEC12B
GARS1 SUSD6 ACSS2 SNCAIP VWCE DHX30 DCST2 DCST1 WASHC3 ZNF485 ADAMDEC1 CCL24 SSX4B FAM217A OSBPL5 AKR1C8 FMO3 CLCA2 SPEM2 RBMY1D OR52E6 TGIF1 MALT1 IMPDH2 PDPN
DDX23 FASLG RPS4X TMEM114 ZBTB38 CLK4 FSD2 SCYGR2 SEC14L4 GUCY2C RNASEH2C SH2B3 EAF1 JPH1 SEC61B EGFL7 NDUFB11 HADHA EDDM3A INSIG1 RAB18 PLAUR ZNF501 KIAA0586 PMEPA1
PLXNB2 PTX4 CCDC148 PKP4 FAM187A MLST8 BLM FCER1G NDUFA12 GNRHR CRYBG2 ITGA3 FRMD4B ZDHHC7 CCDC196 POU2F3 IQCF3 NEK3 LRPPRC HGD NHLH2 FGFBP2 LIAS RPL9 CSTL1
CYP1B1 MIDEAS PRAMEF7 AMY1A IFNA21 ABHD14A-ACY1 NR1H3 PEX16 GFRA4 RPS6KC1 ZFP57 HIPK1 ACADVL GALR2 GSTT2 CYP11B2 ARHGEF4 TXLNB IKZF3 STOML1 PML KPNB1 RIMBP2 AKAP13 CMTM3
MTPAP EXOC3L1 ATF6B CD274 PACSIN3 CIMIP2A DOCK3 ENPP2 OPRM1 TSPAN13 RNF185 MMGT1 SLC6A7 NPIPB5 NGLY1 ARMC1 H2BW2 IDH1 APOL2 KRABD1 SLC25A18 PLEKHG4B CACNA1G UBA6 SCN2A
F2RL3 FBN1 FERMT2 BHMT2 ATG10 ZFP91 COA6 HMGB4 KLK11 LIMK2 AKAP14 HSBP1L1 XKR6 DDR2 ASB15 PPT2 FAM216B DKK3 NSD1 LILRB4 SP7 TSPAN11 GP6 DALRD3 TOB1
VPS26C CDX4 P2RY6 PDK2 RIPOR2 NHSL3 ZBTB25 ADGRF4 ESRP1 RXRA TC2N MAFA MEIG1 OR4B1 APOL4 PLD2 DHRS7 TESPA1 SLC37A1 CPEB4 TEKT1 TAF1L SPACA9 CFAP97D1 TCEAL9
TMED6 YIPF7 XPNPEP2 CDH23 SLC26A3 INMT POU3F1 FITM2 HARS1 OR52E1 MYADML2 LYPD6B NAV3 FTSJ3 HAPLN2 STMN2 ELAC2 ORAI1 RTL8B KLHDC9 ZDHHC9 MYF6 KCP UNC5CL YWHAH
PRSS54 GINS3 CXCL13 SLC22A14 DNAJC18 CCDC179 ZNG1B VPS52 RPS18 DRD5 ADCK5 TMEM238L GHSR SLC15A2 TSHZ1 FAM184B ITGB2 OR52B2 EIF5B SAPCD1 ELK4 BMF NLRP7 TUBG2 DEFB113
CHRNA10 FDPS ASZ1 KCNA10 MTMR9 RTP2 TMED7-TICAM2 SCN8A NSUN7 TUBA4B ATP23 FNDC11 SPADH GNB1L RTL10 TMSB4X OR10G6 GGT6 ANKRD34A IZUMO2 CRTAM CDKN1B ANKHD1 CHIT1 IL27
FAM131A CPA2 SIGLEC16 QPCT CCDC200 KRTAP4-5 ARMCX6 TMEM107 CHRD TBC1D10C BSN CEP152 DDX54 RITA1 NUP35 LORICRIN CKAP2 IGFL4 IMPG1 PRR23B KBTBD8 MIURF UTP6 C4BPA EDN3
PLGRKT CALHM4 SLC38A3 ANO2 TBX1 CILP NTN1 CRACR2B CD83 MORN2 DHX57 RINL SPEM1 SPMAP2 COPZ1 TRPC4AP LAMTOR1 CDC27 CD84 CSNK2B PEDS1-UBE2V1 MTMR1 NUDT16L1 PRR13 OR52A5
SEMA3B NARS1 ZNF30 FGD4 TIGAR RNF112 AHRR ZNF208 CCSAP MRPS2 AQP2 SPMIP11 MATN2 ATP7A PGK1 IP6K3 SAXO3 OR56B4 UBXN6 SSU72L6 NME5 HHIPL2 IL19 RNASET2 CCL15
GTF2I AWAT1 RNF7 OR3A2 APOBEC2 MYADM PSMD9 KIF7 SPSB2 POU2AF1 SSU72L5 PDE4A NOB1 FHL2 ZNF319 FKBP11 CHRNA2 MAGEA11 SAMD7 UTP11 UTP25 LYRM7 FOSB IL12RB2 TLK1
OR5H14 GALNT14 APBA3 NEU4 EFCAB5 POP5 ID3 OR4K15 CAMKK2 LRTM1 POLE4 CDH9 KLHL18 EDN2 CBY3 CPA1 ZNF469 LACRT PSMB4 SPON2 MAN2B2 MEX3C NCBP2L CCDC83 NEK9
NSUN5 DPF3 HPR RNF31 POLH AZIN2 RBMS1 IGSF6 ZNF235 MLPH PDCD1LG2 DHRS4 SND1 CLDN14 GZMK DLST AK1 SIN3B THOP1 SNX33 KRTAP12-4 SFPQ FCHSD1 B3GNT7 DOLPP1
UBAP1 FARP1 TRPV2 PI16 PDCD6IP LHFPL7 FAM90A10 FAM90A19 MAP1LC3A KRTAP5-4 TNMD CCDC136 TTF2 CASP8 RNF148 HSD3B7 YIPF3 HHATL AKAP11 KMT5C HPCA PAQR6 MAMDC2 CAMKV TCEA1
WDR55 NCMAP HPSE IL21R COXFA4L2 BCAR1 ADGRG1 ARF6 MUC17 SYVN1 CXCR6 PROM2 SMIM31 TMEM54 PTPRF PECR MASP1 DGKZ NFE2L1 TEF REC114 IL2 CYP26A1 SERPINA12 PHF14
YTHDC1 TMEM72 SPMIP1 SASH3 HEXB MFF ATCAY MRI1 CUEDC1 CEACAM19 SDC1 OR2V2 SLC7A9 MAPK8IP3 INSL3 SNTG1 NMUR2 GLP2R GSG1L2 RCOR2 CRYBB1 HPS1 LGALS9C SCARB2 KRT84
OXT KRT81 ZFP62 TACR3 TTBK1 SELENOH TMEM276-ZFTRAF1 SLC25A10 EFHC1 NAA10 ARHGAP4 DCAF10 NECAB2 KCNJ10 NOL3 KCNE2 IQCK PRKAG1 OR52P1 MRPL23 WSCD2 SPICP3 PRDM11 PRRC1 TOR2A
SHCBP1L LPAR5 OR8H3 HEXA PEX12 EMCN LACC1 MRPS31 GCGR OR6B2 PLAC8L1 OR51I1 CNFN KIAA0408 OR9H1 TARBP2 GSTK1 ZNF34 NELFCD SIKE1 CSNK1A1 SNUPN LCE3D PITPNB OR4D1
RNF123 CSPG5 CCNT1 SLC12A5 PSMD8 SLC50A1 TMEM184C TJP3 RPS6KB1 TUBD1 PRAMEF8 MTPN CCAR2 PRDM10 FIBIN COL4A6 CLDND2 PPM1M ANKRD65 IZUMO1R ZNF473 GLI3 ATP10A RGS8 PF4
EFEMP1 S100A6 OR6X1 CORO6 ZFYVE16 SORBS2 ANKRD44 SHOC1 DHX8 CES4A CD68 AOC3 SLFN11 HEMGN B3GNT2 SULT4A1 PDE1C HTR3A WDR26 IFNL3 TFAP2B RNF39 LILRA5 CLDN12 AP2B1
MEOX2 SH3RF1 ZNF282 CCKAR CENPH GABRG2 OR13C5 USP44 MARCHF4 CCNH LNP1 TMEM132B ADSS2 ETS2 DGAT2L6 EMX2 OR5P2 NCAPH CYP2C8 CYP2A7 CLN8 FAM221B R3HCC1 SCN9A WFIKKN2
BNIP1 AKAP4 GADD45A FZD9 SLC16A10 GNAI1 NEK6 KCTD4 GRXCR1 CXCL9 LIFR BRME1 CLTRN PRAMEF10 WWP2 TRAPPC11 RWDD4 PHKG2 IL27RA NBR1 TRIB3 CDK6 TBC1D7 SPANXA1 TDRD3
SVOPL PM20D1 CLPTM1 CTXN3 ABCB8 SNRPD2 TRIM16 GJC2 CCDC54 CYP46A1 KDM4C FAM229A MYOM2 KCNJ5 FAM240B SPIB SLC35B3 H3-7 SLC2A11 NDUFB2 CLCN1 CFAP69 PCIF1 NPRL2 FAM90A26
LUZP4 PSMC2 ILRUN MYL6 TPRA1 NFKBID THSD7B GIMAP1 GIMAP1-GIMAP5 PTMS TGM4 LRRC17 SLC30A2 TMSB10 PLIN3 PRSS51 CRIPT NOAZFP STK16 GLB1L PMPCA ENTR1 CD28 ARL5A LACTB
CLDN17 PMM1 GLIPR1L1 C1QTNF8 MRGPRD STEAP1B BIVM-ERCC5 BIVM PTPN4 ZFYVE26 TRIM54 ATXN7L1 NT5DC4 SLC25A15 SAMD15 PTGDR TSLIG3A NEXN TBCC AURKAIP1 MASP2 KRTAP9-8 STMN1 MATR3 IFIH1
AZIN1 ATF3 SCT RNASE2 ZPR1 SCYGR5 AARS2 MELK ZNF507 FUT1 SPANXA2 ZMAT3 REEP3 TBX18 SLC38A6 TRMT5 CD300E PKN1 ADAR JARID2 SMOC2 NDUFV1 EIF1AY RASGEF1C TTC8
OR1K1 DCLK1 CYTH4 CT55 MATK OSBPL10 SLC35G2 MNAT1 EIF4EBP3 UGT2B15 FAM13B CFAP53 HNRNPA1L2 JCHAIN VPREB1 FGF23 GRAMD4 LTK SERPINI2 TAS2R38 RPS29 LRR1 MANBA CCM2L SRMS
CCDC181 CALCB TDRD9 ATP5MJ AHR WDR27 GOLGA4 BCAS1 CHIA MC2R SH3BP5 PATL2 ANKRD26 CLDN5 PHB1 CIRBP ZNF615 INPPL1 ZNF429 SLC2A7 TCL1A GREB1L RHBDL2 SCGB3A2 GCHFR
ERICH5 SFTPB PYCR1 FAM170B NANOS2 ATP1A3 LOC100996750 PLCB4 ALDH1L1 EHHADH PLCD1 OR51F1 HMHB1 ATP13A1 SERPINA4 KRTAP9-9 SEMA6B KRTAP4-2 EIF2B3 PDCD1 ZFP36L1 GPC5 TMEM245 TLR7 SECTM1

Link: https://ncbi.nlm.nih.gov/gene/7291
